increased cellular diglyceride level
Schizosaccharomyces pombe, PomBase single-locus phenotype annotations

A cell phenotype observed in the vegetative growth phase of the life cycle in which the amount of one or more diglycerides measured in a cell is higher than normal.

Identifier: FYPO:0004695
Synonyms: increased cellular DAG level; increased cellular diacylglycerol level; increased cellular diglyceride level during vegetative growth
Parent terms: is a increased level of substance in cell during vegetative growth

Genes whose perturbation gives this phenotype (1):
- tsp0 (tspO-like protein): tsp0delta (deletion, microscopy) PMID:30003614
